Organism: Gallus gallus
Source: Gene Ontology annotations
Aspect: biological process
Evidence codes: IBA biological aspect of ancestor; IEA electronic annotation

Genes annotated directly (2):
- UPP1: involved in, IBA; IEA
- UPP2: involved in, IBA; IEA

GO term: uridine catabolic process
The chemical reactions and pathways resulting in the breakdown of uridine, uracil riboside, a ribonucleoside very widely distributed but occurring almost entirely as phosphoric esters in ribonucleotides and ribonucleic acids.
Identifier: GO:0006218
Synonyms: uridine breakdown; uridine catabolism; uridine degradation
Parent terms: is a uridine metabolic process; is a pyrimidine ribonucleoside catabolic process
